cellular response to leucine starvation
Mus musculus, Gene Ontology annotations

Any process that results in a change in state or activity of a cell (in terms of movement, secretion, enzyme production, gene expression, etc.) as a result of deprivation of leucine.

Identifier: GO:1990253
Parent terms: is a cellular response to amino acid starvation
Aspect: biological process
Evidence codes: IBA biological aspect of ancestor; IDA direct assay; IEA electronic annotation; IMP mutant phenotype; ISO sequence orthology; ISS sequence or structural similarity

Genes annotated directly (9):
- Atf2 (activating transcription factor 2): acts upstream of or within positive effect, IMP PMID:21533046 | involved in, IEA
- Atf4 (activating transcription factor 4): involved in, IDA PMID:17267404; IEA; ISO PMID:17267404
- Rnf167 (ring finger protein 167): involved in, ISS; IEA; ISO
- Rragd (Ras-related GTP binding D): involved in, ISO
- Sar1a (secretion associated Ras related GTPase 1A): involved in, ISO
- Sesn1 (sestrin 1): involved in, IBA
- Sesn2 (sestrin 2): acts upstream of or within, ISO | involved in, ISS; IBA; IEA; ISO
- Sesn3 (sestrin 3): involved in, IBA
- Stambpl1 (STAM binding protein like 1): acts upstream of or within, ISO

Genes annotated directly: involved in, IEA; ISO (4):
- Mtor (mechanistic target of rapamycin kinase)
- Rragb (Ras-related GTP binding B)
- Lars1 (leucyl-tRNA synthetase 1)
- Sar1b (secretion associated Ras related GTPase 1B)
